GO term: succinate transmembrane transporter activity
Species: Xenopus tropicalis
Database: Gene Ontology annotations
Description: Enables the transfer of succinate, the dianion of ethane dicarboxylic acid, from one side of a membrane to the other.
Identifier: GO:0015141
Parent terms: is a C4-dicarboxylate transmembrane transporter activity
Aspect: molecular function
Evidence codes: IBA biological aspect of ancestor

Genes annotated directly: enables, IBA (4):
cd151, slc13a2, slc13a3, slc13a5
